GO term: CCR4-NOT complex
Species: Mus musculus
Database: Gene Ontology annotations
Description: The Ccr4-Not complex is an eukaryotically conserved deadenylase that can initiate cytoplasmic mRNA decay, and reduce translation by releasing poly(A)-binding protein (Pab1/PABPC1). Ccr4-Not contains seven core subunits, including two poly(A)-specific exonucleases, Ccr4/CNOT6/CNOT6L and Caf1/Pop2/CNOT7/CNOT8.
Identifier: GO:0030014
Parent terms: is a intracellular protein-containing complex
Child terms with annotated genes: CCR4-NOT core complex (6)
Aspect: cellular component
Evidence codes: IBA biological aspect of ancestor; IDA direct assay; IEA electronic annotation; IPI physical interaction; ISO sequence orthology; ISS sequence or structural similarity

Genes annotated directly (12):
- Cnot8 (CCR4-NOT transcription complex, subunit 8): part of, IEA; ISS; ISO
- Cnot4 (CCR4-NOT transcription complex, subunit 4): colocalizes with, ISS; ISO | part of, IEA; IBA
- Cnot6 (CCR4-NOT transcription complex, subunit 6): part of, ISS; IBA; IEA; ISO
- Cnot6l (CCR4-NOT transcription complex, subunit 6-like): part of, ISS; IBA; IEA; ISO
- Cnot10 (CCR4-NOT transcription complex, subunit 10): part of, IEA; ISS; IBA; ISO
- Cnot12 (CCR4-NOT transcription complex subunit 12): part of, ISS; IBA; IEA; ISO
- Cpeb3 (cytoplasmic polyadenylation element binding protein 3): part of, ISS; ISO
- Cnot9 (CCR4-NOT transcription complex, subunit 9): part of, IEA; ISS; ISO
- Patl1 (protein associated with topoisomerase II homolog 1 (yeast)): colocalizes with, ISS; IEA; ISO
- Cnot7 (CCR4-NOT transcription complex, subunit 7): part of, IDA (part of P-body; part of cytoplasm) PMID:18625844; IPI with UniProtKB:P31384 PMID:7791755; IEA; ISO
- Zfp36 (zinc finger protein 36): colocalizes with, IDA PMID:20595389
- Cnot11 (CCR4-NOT transcription complex, subunit 11): part of, IEA; ISS; IBA; ISO

Genes annotated directly: part of, ISS; IEA; ISO (4):
Cnot3, Cnot2, Cnot1, Tob1
